GO term: myoblast proliferation
Species: Xenopus tropicalis
Database: Gene Ontology annotations
Description: The multiplication or reproduction of myoblasts, resulting in the expansion of a myoblast cell population. A myoblast is a mononucleate cell type that, by fusion with other myoblasts, gives rise to the myotubes that eventually develop into skeletal muscle fibers.
Identifier: GO:0051450
Parent terms: is a cell population proliferation
Aspect: biological process
Evidence codes: ISS sequence or structural similarity

Genes annotated directly (1):
- lbx1 (ladybird homeobox 1): acts upstream of or within, ISS
